Organism: Caenorhabditis elegans
Source: Alliance of Genome Resources curated wild-type expression

Genes expressed here (33):
- nphp-1 (Nephrocystin-1-like protein): (Nematoda Life Stage, in situ reporter) PMID:15817158
- srd-32 (Serpentine receptor class delta-32): (Nematoda Life Stage, in situ reporter) PMID:36801937
- tbb-4 (Tubulin beta-4 chain): (Nematoda Life Stage, in situ reporter) PMID:20421600
- dmsr-12 (G-protein coupled receptors family 1 profile domain-containing protein): (Nematoda Life Stage, in situ reporter) PMID:36801937
- enpp-1 (Ectonucleotide pyrophosphatase/phosphodiesterase C27A7.1;NUC domain-containing protein): (Nematoda Life Stage, in situ reporter) PMID:35334227
- sid-2 (Systemic RNA interference defective protein 2): (Nematoda Life Stage, expression assay) PMID:35334227
- unc-86 (Transcription factor unc-86): (Nematoda Life Stage, in situ reporter) PMID:26705699
- flp-19 (WANQVRF-amide): (Nematoda Life Stage, in situ reporter) PMID:15236235
- osm-6 (Intraflagellar transport protein 52 C-terminal domain-containing protein): (Nematoda Life Stage, in situ reporter) PMID:9475731
- lov-1 (Location of vulva defective 1): (Nematoda Life Stage, in situ reporter) PMID:12411744; (Nematoda Life Stage, in situ reporter) PMID:15563610; 1 more
- unc-17 (Vesicular acetylcholine transporter unc-17): (Nematoda Life Stage, expression assay) PMID:30599092; (Nematoda Life Stage, in situ reporter) PMID:26705699
- ida-1 (Receptor-type tyrosine-protein phosphatase-like ida-1): (Nematoda Life Stage, in situ reporter) PMID:11086294
- klp-6 (Kinesin-like protein): (Nematoda Life Stage, in situ reporter) PMID:15753033
- ccpp-1 (Cytosolic carboxypeptidase 1): (Nematoda Life Stage, in situ reporter) PMID:21982591
- cwp-5 (Coexpressed With Polycystins): (Nematoda Life Stage, in situ reporter) PMID:20223935
- mcm-3 (DNA replication licensing factor MCM3): (Nematoda Life Stage, in situ reporter) PMID:35334227
- atp-2 (ATP synthase subunit beta, mitochondrial): (Nematoda Life Stage, in situ reporter) PMID:15563610
- ceh-30 (Homeobox protein ceh-30): (Nematoda Life Stage, in situ reporter) PMID:18056428; (Nematoda Life Stage, in situ reporter) PMID:20150917; 1 more
- daf-37 (G-protein coupled receptor daf-37): (Nematoda Life Stage, in situ reporter) PMID:22665789
- cil-7 (CILiary localization): (Nematoda Life Stage, in situ reporter) PMID:26041936
- osm-9 (Ion transport domain-containing protein): (Nematoda Life Stage, in situ reporter) PMID:18037411
- ttll-11 (Tubulin polyglutamylase ttll-11): (Nematoda Life Stage, in situ reporter) PMID:29129530
- cho-1 (High-affinity choline transporter 1): (Nematoda Life Stage, in situ reporter) PMID:26705699
- stam-1 (Signal transducing adapter molecule 1): (Nematoda Life Stage, in situ reporter) PMID:17581863
- daf-19 (RFX-like transcription factor daf-19): (Nematoda Life Stage, in situ reporter) PMID:20923979
- nphp-4 (uncharacterized protein): (Nematoda Life Stage, in situ reporter) PMID:15817158
- tba-6 (Tubulin alpha chain): (Nematoda Life Stage, in situ reporter) PMID:20421600
- nphp-2 (ANK_REP_REGION domain-containing protein): (Nematoda Life Stage, in situ reporter) PMID:22393243
- trf-1 (TNF Receptor Associated Factor (TRAF) homolog): (Nematoda Life Stage, in situ reporter) PMID:30416013
- osm-3 (Osmotic avoidance abnormal protein 3): (Nematoda Life Stage, in situ reporter) PMID:21982591
- srg-5 (Serpentine receptor class gamma-5): (Nematoda Life Stage, in situ reporter) PMID:29293491
- F49C5.12 (uncharacterized protein): (Nematoda Life Stage, in situ reporter) PMID:30416013
- pkd-2 (Polycystin-2): (Nematoda Life Stage, immunohistochemistry) PMID:11553327; (Nematoda Life Stage, immunohistochemistry) PMID:12411744; 8 more

Structure: CEMDR
Male specific cephalic neurons (programmed cell death in hermaphrodite embryo) open to outside, possible function in male chemotaxis toward hermaphrodite.
Identifier: WBbt:0004943
Parent terms: is a anatomical entity; is a CEM; is a embryonic cell
